# negative regulation of protein export from nucleus

Organism: Gallus gallus
Source: Gene Ontology annotations
Aspect: biological process
Evidence codes: IEA electronic annotation

Any process that stops, prevents, or reduces the frequency, rate or extent of the directed movement of proteins from the nucleus into the cytoplasm.

Genes annotated directly: involved in, IEA (4):
- BARD1 (BRCA1 associated RING domain 1)
- FAM76B (family with sequence similarity 76 member B)
- PARK7 (Parkinsonism associated deglycase)
- RANGAP1 (Ran GTPase activating protein 1)

Identifier: GO:0046826
Synonyms: down regulation of protein export from nucleus; down-regulation of protein export from nucleus; downregulation of protein export from nucleus; negative regulation of protein export from cell nucleus; negative regulation of protein export out of nucleus; negative regulation of protein transport from nucleus to cytoplasm
Parent terms: is a negative regulation of nucleocytoplasmic transport; is a regulation of protein export from nucleus; is a maintenance of protein location in nucleus; is a negative regulation of intracellular protein transport
Regulates: negatively regulates protein export from nucleus
